# BATF3 human tf ARCHS4 coexpression

Organism: Homo sapiens
Source: Enrichr library ARCHS4 TFs Coexp
Set type: genes whose expression correlates most with the named gene across public RNA-seq samples
Resource: http://amp.pharm.mssm.edu/archs4

Genes (299):
AC006026.9, AC007899.3, AC017079.4, AC021016.7, AC079922.2, AC087650.1, AC097711.1, AC104634.3, AC133965.1, ACOD1, ADORA2A, ADPRH, AIM2, AP000580.1, ARHGEF5, ARID5A, ASPN, ATRIP, B2M, BATF, BATF2, BCL2A1, BCL3, BIRC3, C1orf162,
CALM2P4, CBL, CCDC137, CCL3L3, CCR5, CD274, CD40, CD48, CD80, CD83, CD86, CKAP2, CLCF1, CLEC2D, CMPK2, COL10A1, CPVL, CREM, CSF2, CTD-2073O6.1, CTD-2158P22.1, CTD-2290C23.2, CTD-2370N5.3, CTD-2518G19.1, CUL1,
DDX21, DDX39A, DHX58, DRAM1, DUSP2, DUSP5, EBI3, EEF1A1P1, EEF1A1P25, EEF1A1P26, EEF1A1P32, EHD1, EHD4, EIF4EP3, ELOBP2, EPOP, EPSTI1, FAS, FCAMR, FCER1A, FCER1G, FFAR3, FGD2, FUOM, GAPDHP37,
GBP1, GBP2, GNG5, GPR132, GPR171, GPR25, GRAMD1A, HAPLN3, HCG4, HEATR9, HLA-DMB, HLA-DPA1, HLA-DPB1, HLA-DQA2, HLA-DQB1, HLA-DRA, HLA-DRB1, HLA-DRB2, HLA-DRB3, HLA-DRB7, HNRNPA1P30, HNRNPA3P7, HSPA8P5, HSPD1P7, HSPE1P3,
ICAM1, IDO1, IFI35, IFI44L, IFIH1, IFIT3, IFNG, IGBP1, IL10, IL10RA, IL12A, IL15RA, IL1RN, IL2, IL21, IL27, IL2RA, IL3, IL31, IL4I1, IPCEF1, IRF7, IRF8, ISG15, ISG20,
LAP3, LILRB1, LILRB4, LPXN, LRR1, LSM1, LTA, LY75, LY75-CD302, LY86, LY96, MCOLN2, MMP11, MRPS12, MSC, MTMR8, MTND2P8, MTND4P35, MX2, MYL12BP2, NAPSB, NDST2, NEURL3, NFKB1, NFKB2,
NFKBIE, NINJ1, NIPAL4, NKX3-2, NOL8, NPM1P9, NR4A3, OAS1, OAS2, OASL, PFKFB3, PHF11, PIM3, PRDX1P1, PSMA2P2, PSMB8, PSME2, PTMAP4, PTPN2, RAB27A, RECQL, RELB, RFTN1, RIGI, RNF19A,
RNF19B, RNF213, RP1-241P17.4, RP11-106M7.4, RP11-120J4.1, RP11-12A2.1, RP11-151F5.2, RP11-175P19.2, RP11-177C12.4, RP11-181D18.4, RP11-256G5.1, RP11-267M23.6, RP11-26H16.1, RP11-274E7.2, RP11-30K9.1, RP11-330M2.4, RP11-343H5.4, RP11-367G18.2, RP11-392P7.1, RP11-400K9.1, RP11-407P2.1, RP11-420H19.3, RP11-490K7.1, RP11-492M23.2, RP11-613M5.2,
RP11-64K7.1, RP11-665C16.9, RP11-731J8.1, RP11-75L1.2, RP11-771F20.1, RP11-7D5.2, RP11-815N9.2, RP11-83M16.3, RP11-9D8.1, RP3-522P13.1, RP4-641G12.3, RP5-1099C19.2, RPL12P17, RPL15P18, RPL21P103, RPL21P111, RPL21P12, RPL21P120, RPL21P131, RPL21P18, RPL21P4, RPL21P41, RPL21P43, RPL21P5, RPL21P65,
RPL21P7, RPL21P75, RPL29P3, RPL30P4, RPL31P2, RPL5P13, RPL5P27, RPL7P15, RPL7P4, RPL7P45, RPL7P46, RPL9P2, RPL9P5, RPS15AP16, RPS23P2, RPS27AP2, RPS3AP15, RPS3AP4, RPS3AP43, RPS3AP49, RPS3AP50, RPS4XP19, RPS6P25, RSAD2, RUNX3,
SAMD9L, SAMSN1, SCO2, SEC61B, SH2D1A, SIGLEC1, SLAMF1, SLAMF7, SLC25A28, SLC2A6, SOCS1, SOCS3, SP140, SPHK1, SRP19, STAT2, STAT5A, STX11, SUB1, TAP1, TICAM1, TICAM2, TIGIT, TNF, TNFAIP2,
TNFAIP8, TNFRSF4, TNFRSF8, TNFSF8, TNFSF9, TNIP1, TNIP3, TRAF1, TRBV14, TRBV18, TREX1, TRIP10, TSPAN33, TXNP1, UPK3A, USP18, WARS1, WDFY4, XCR1, XXYAC-YRM2136_A.2, ZBED2, ZBTB32, ZC3H12A, ZNF816-ZNF321P
